# Leelamine

Organism: Homo sapiens
Source: Probes & Drugs

Targets (15):
- ALOX15 (arachidonate 15-lipoxygenase): biochemical pActivity 4.4
- CYP3A4 (cytochrome P450 family 3 subfamily A member 4): biochemical pActivity 5.0
- FTL (ferritin light chain): biochemical pActivity 4.3
- KMT2A (lysine methyltransferase 2A): biochemical pActivity 4.85
- LEF: biochemical pActivity 4.5
- MAPK1 (mitogen-activated protein kinase 1): biochemical pActivity 4.45
- MAPT (microtubule associated protein tau): biochemical pActivity 4.4
- MEN1 (menin 1): biochemical pActivity 4.85
- PDK1 (pyruvate dehydrogenase kinase 1): biochemical pActivity 5.02
- PDK2 (pyruvate dehydrogenase kinase 2): biochemical pActivity 5.02
- PDK3 (pyruvate dehydrogenase kinase 3): biochemical pActivity 5.02
- PDK4 (pyruvate dehydrogenase kinase 4): biochemical pActivity 5.02
- RORC (RAR related orphan receptor C): biochemical pActivity 4.8
- TP53 (tumor protein p53): biochemical pActivity 4.65
- TSHR (thyroid stimulating hormone receptor): biochemical pActivity 4.9
